ACSM3 (Homo sapiens): relations recorded in MSigDB transcription factor motif sets

ACSM3 has its expression controlled by AR; FOXA1; POU3F2.